# nuclear pore

Organism: Homo sapiens
Source: Harmonizome dataset COMPARTMENTS Text-mining Protein Localization Evidence Scores
Set type: cellular component
Association: protein-cellular component associations from automated text-mining of biomedical literature
Measurement: association by text-mining

Any of the numerous similar discrete openings in the nuclear envelope of a eukaryotic cell, where the inner and outer nuclear membranes are joined. (Gene Ontology, GO_0005643)

Genes (241):
NUP153, NUP98, NUP214, RANBP2, NUP107, NUP62, NUTF2, RGPD3, TPR, RAN, NUP133, XPO1, RANGAP1, RAE1, NUP88, NXF1, NUP93, RANBP1, GLE1, NUP155, NPC1, AHCTF1, TREX2, NUP35, NUP85,
OGT, NUP50, SEH1L, NPC2, NUP160, AAAS, NUP50P1, NXT1, LBR, DDX47, NUP205, SH2D3A, NUP37, SEC13, SUMO1, TNPO3, KPNA2, NUP54, IPO7, RGPD1, NUP188, LEMD3, TNPO1, NUP210, KPNB1,
RGPD5, RGPD6, XPOT, NPAS4, NDC1, EMD, NMD3, OGFR, DDX19B, HNRNPC, KPNA3, ENY2, NUP43, NPAP1, KPNA1, NES, HNRNPDL, DDX10, ISYNA1, HNRNPA1, RAB40AL, SENP1, BICD2, NTSR1, LMNA,
NAB2, LMNB1, RANBP3, HOXD9, POMZP3, MVP, SON, IPO11, POM121L7P, AGFG1, XPO5, NPB, SUN1, KPNA7, SP100, HOXA9, MIR3187, MAD1L1, RANGRF, LRRC59, HSPA4, NRM, XPO6, FYTTD1, SUMO2,
HNRNPUL1, ERBIN, NUP42, AGFG2, EML1, SENP2, CENPF, TNPO2, CNGB1, RTN1, RPAIN, SARNP, ALYREF, CDK1, GTF3C5, ANKRD11, DCTN1, TMEM33, SNUPN, STAT1, IPO5, ILKAP, FEZ1, LMNB2, TP53,
SMPD1, NR3C1, APTX, RANBP17, DNAJB14, LMBRD1, SNRNP200, PCID2, CPSF6, SEC31B, UBA2, NUMA1, ABL1, SUMO3, HSPA8, DICER1, YIPF4, XPO7, RTP1, CTIF, ALB, MCM3AP, PKLR, RNASEH2A, ZNF335,
LGALS3, KIF5C, TRMT1, CTDNEP1, COA8, PKM, DNAJB12, IPO4, RASSF2, MARCKSL1, PTCH1, SRSF2, SOX13, NFX1, FTH1, REEP5, PABPN1, CENPE, MARS2, MAPK1, MCM3, CSNK2A2, LEF1, NOL6, NKX3-1,
PPIA, DPYSL4, PML, ALG12, GSTA3, MED21, GSTA4, GSTA2, UBE3A, SPI1, GSTA1, UFD1, SRSF10, FTL, XPO4, PUS3, SSPN, CER1, KIF17, BUB3, CDK5RAP3, GALM, NXF3, GLB1, MEIS1,
MMS19, RNASE1, BANF1, DYNLT3, CYTL1, OSBPL8, PIAS1, KIF5B, DDX5, IPO8, MIF4GD, NUF2, APOD, TM7SF2, RPL23A, TLX3, ATN1, NPLOC4, HNRNPK, RAPGEF3, DES, BRWD1, RPL7, EIF4H, CUL4A,
LGALS1, CSN1S1, ADAMTS2, CHIT1, TICAM2, C11orf58, SEPTIN5, BEAN1, DEK, MCM2, TRIM5, SCAP, MGAT5, G3BP1, DDX39A, CCAR2
